Organism: Homo sapiens
Source: ChEA3 tissue library, ovary
Content: genes co-expressed with the factor in samples of this tissue

Co-expressed genes (300):
PARP14, TAP1, IFIH1, DDX60, PARP9, DTX3L, ADAR, EIF2AK2, GBP1, XXBAC-BPG181B23.6, RIGI, OAS2, HLA-A, LAP3, HLA-B, ZNFX1, HLA-C, GBP4, IFIT1, IFIT5, IFI44, CXCL11, OAS3, RNF213, SAMD9,
BTN3A1, IDO1, IFI6, CMPK2, LGALS3BP, PLSCR1, NCKAP1, GBP2, TNFSF10, PRKCI, IFIT2, SP3, MX1, BTN3A3, AFTPH, OAS1, IFI44L, NMI, GNA13, IRF2BP2, PLAAT4, SERP1, B3GNT2, EFCAB14, WASL,
LAMP3, SLC38A1, MOB1A, IFIT3, CREB1, NFE2L2, EPSTI1, ZNF148, HLA-E, APOL1, DDI2, ARFGEF2, TRIM38, PPP1R2P1, SF3B1, ZNF322, ESRP1, KLHL24, XAF1, ZBTB44, LAMP2, RIF1, USP28, PLCG2, STAT2,
ADD3, APOL6, PNRC1, SNTB1, MFN1, IFI35, C1S, PPP2R5A, UBE2L6, ZNF800, CANX, PSMB8, MAL2, UBD, TBL1XR1, ZNF770, CP, REST, ADAM17, PPEF2, ZBTB10, MINDY2, MOAP1, IRF9, ANKIB1,
NRSN1, RAB6A, PCMTD1, PLLP, ZMYM4, WARS1, MAP3K1, VCPIP1, WDFY1, MAN1A2, B2M, TP53INP1, ZNF518A, ZBTB41, HIPK3, RSAD2, H1-0, SEL1L, SELENOP, ZBTB33, H1-3, LY75, FEM1B, ZNF146, KRIT1,
XIAP, XPO1, CD46, OSBPL10, TRUB1, HOOK1, SLC38A2, PSMB9, HERC5, HBP1, ACAP2, ZNF33A, BIRC6, RICTOR, CMTM6, PDK1, ATP6V1A, PPM1A, PPP4R2, ISG15, GFPT1, AC093063.2, ALG10B, ZNF644, UBR2,
DNAJC10, MAP4K3, FBXO34, FNIP1, CREBRF, TOMM70, PRAMEF26, AC011816.1, FAM8A1, AHR, SEL1L3, ZC3HAV1, TMED10, AFF4, TAPBP, EFR3A, LGR4, ITM2B, TIA1, SFT2D2, UBE2H, DDX17, BLTP3A, ZNF24, STAT3,
IL38, MGAT4A, PATJ, SLPI, OGT, ITGB8, GPR174, DDX6, MAP3K2, PHC3, NDUFS1, SLC30A6, RHOQ, MKLN1, ICE1, UBXN2B, MARCHF7, RP11-322D14.1, FNTA, TMEM260, PREPL, MAGT1, RLIM, RTP4, ERLEC1,
ATL2, TMEM87B, ADNP, ZNF292, HCG4P11, MBOAT1, GRB7, HLA-DRB1, ZNF260, SP110, FHIP2A, PHIP, CXCL9, UHMK1, PIK3CA, TDRD7, TNKS, TMEM165, GTF2I, CERS6, TMEM248, OPTN, LPP, DENND4C, PURB,
BMPR2, BST2, ZNF680, DENND11, KCTD12, MAT2B, ASXL2, LMBRD2, PPP4R3B, SUCO, COPA, EBI3, SLC35A5, APOL3, CYBB, DYRK2, CTSB, CGGBP1, CLEC4E, BATF2, ZNF623, ARL5A, LMAN1, AIDA, STRN,
CD2AP, ERAP1, ESR1, SAMD9L, GPBP1L1, RAB2A, SORT1, ERAP2, IL13RA1, PTGS1, KANSL1L, USP18, DPY19L4, NRCAM, TRIM69, ZNF451, KDM3B, TM9SF2, SPG11, DENND1B, ZBTB1, LCN2, ITCH, GTF2A1, RP11-62H7.3,
LY6E, NDRG1, MARCHF1, ARHGAP5, SGPP2, CDCP1, CEP70, RAB22A, TMEM252, ZNF354B, SKIL, EDEM3, RBBP4, CCDC117, HNRNPLL, MTND2P2, ZFP62, TNFAIP2, DSG2, SYNE2, SACK1A, OASL, RALGAPB, PARP12, KCNK5

Transcription factor: STAT1 (signal transducer and activator of transcription 1)
